Organism: Mus musculus
Source: Gene Ontology annotations
Aspect: biological process
Evidence codes: IBA biological aspect of ancestor; IDA direct assay; IEA electronic annotation; IGI genetic interaction; IMP mutant phenotype; ISO sequence orthology; ISS sequence or structural similarity

Genes annotated directly (57):
- Abcc2 (ATP-binding cassette, sub-family C member 2): acts upstream of or within, IDA (occurs in plasma membrane) PMID:32753644
- Akt1 (Akt serine/threonine kinase 1): acts upstream of or within, IGI with Tsc2 (occurs in fibroblast) PMID:15249583; IGI with Rps6kb1 (occurs in fibroblast) PMID:15249583; IGI with Rps6kb2 (occurs in fibroblast) PMID:15249583; IGI with Irs1 (occurs in fibroblast) PMID:15249583 | involved in, ISO; IEA
- Akt2 (Akt serine/threonine kinase 2): involved in, ISO
- Atp1a3 (ATPase, Na+/K+ transporting, alpha 3 polypeptide): acts upstream of or within, IMP PMID:22025725
- BC028528 (cDNA sequence BC028528): acts upstream of or within, IMP PMID:29999589
- Blvra (biliverdin reductase A): acts upstream of or within, IMP PMID:25239864
- C1qbp (complement component 1, q subcomponent binding protein): involved in, ISS; ISO
- Cd160 (CD160 antigen): involved in, ISS; IEA; ISO
- Cd2ap (CD2-associated protein): acts upstream of or within, IMP PMID:15213232; IMP PMID:27076424; IGI with Inppl1 PMID:28878342
- Cd40 (CD40 antigen): acts upstream of or within, IDA (occurs in B-1 B cell) PMID:16546095
- Col6a1 (collagen, type VI, alpha 1): acts upstream of or within, IDA PMID:21459131; IMP PMID:26565691; IMP PMID:31837950 | involved in, IEA
- Col6a2 (collagen, type VI, alpha 2): acts upstream of or within, IDA PMID:21459131 | involved in, IEA
- Col6a3 (collagen, type VI, alpha 3): acts upstream of or within, IDA PMID:21459131
- Drc2 (dynein regulatory complex subunit 2): acts upstream of or within, IMP PMID:35844805
- Errfi1 (ERBB receptor feedback inhibitor 1): acts upstream of or within, IMP PMID:29843645
- Eva1a (eva-1 homolog A, regulator of programmed cell death): acts upstream of or within, IMP PMID:26905199
- Fam3c (FAM3 metabolism regulating signaling molecule C): acts upstream of or within, IMP PMID:37226685
- Fkrp (fukutin related protein): acts upstream of or within, IMP PMID:28039900
- Gab2 (growth factor receptor bound protein 2-associated protein 2): involved in, IMP PMID:11449275
- Gata3 (GATA binding protein 3): involved in, IMP PMID:20696860
- Gm11967 (predicted gene 11967): acts upstream of or within, IDA PMID:35663017
- Gm14376: acts upstream of or within, IDA PMID:37236343
- Gsk3b (glycogen synthase kinase 3 beta): acts upstream of or within, ISO | involved in, IMP (part of meiosis I; occurs in oocyte) PMID:29228573
- Hsf1 (heat shock factor 1): acts upstream of or within, IDA (happens during response to glucose) PMID:28246289
- Ift80 (intraflagellar transport 80): acts upstream of or within, IMP PMID:30683845
- Ilk (integrin linked kinase): acts upstream of or within, IMP (occurs in sciatic nerve) PMID:19349584
- Inpp5f (inositol polyphosphate-5-phosphatase F): acts upstream of or within, IMP PMID:19875726
- Inppl1 (inositol polyphosphate phosphatase-like 1): acts upstream of or within, IGI with Cd2ap PMID:28878342
- Irs1 (insulin receptor substrate 1): involved in, IBA; ISO
- Kbtbd2 (kelch repeat and BTB (POZ) domain containing 2): acts upstream of or within positive effect, IMP PMID:27708159
- Lamp3 (lysosomal-associated membrane protein 3): acts upstream of or within, ISS PMID:29056532
- Lif (leukemia inhibitory factor): acts upstream of, IDA PMID:9545305
- Mkrn2 (makorin, ring finger protein, 2): involved in, ISS
- Mtor (mechanistic target of rapamycin kinase): acts upstream of or within, ISO | involved in, IEA; ISO
- Myo16 (myosin XVI): involved in, IDA PMID:21946561; IBA
- Nf1 (neurofibromin 1): acts upstream of or within, IMP (occurs in myelinating Schwann cell; occurs in dorsal root ganglion) PMID:14724565
- Nyap1 (neuronal tyrosine-phosphorylated phosphoinositide 3-kinase adaptor 1): involved in, IDA PMID:21946561; IEA; IBA
- Nyap2 (neuronal tyrosine-phophorylated phosphoinositide 3-kinase adaptor 2): involved in, IDA PMID:21946561; IEA; IBA
- Pdpk1 (3-phosphoinositide dependent protein kinase 1): involved in, IEA
- Pear1 (platelet endothelial aggregation receptor 1): involved in, IMP (occurs in platelet) PMID:27614188
- Pik3c2b (phosphatidylinositol-4-phosphate 3-kinase catalytic subunit type 2 beta): acts upstream of or within, IDA PMID:17875942 | involved in, IBA
- Pik3c3 (phosphatidylinositol 3-kinase catalytic subunit type 3): involved in, ISO; IEA
- Pik3ca (phosphatidylinositol-4,5-bisphosphate 3-kinase catalytic subunit alpha): acts upstream of or within, IMP (occurs in liver) PMID:16625210; IMP (occurs in adipose tissue) PMID:16625210; IMP (occurs in skeletal musculature) PMID:16625210 | involved in, IDA (negatively regulates autosome genomic imprinting) PMID:21047779; IMP (part of negative regulation of actin filament depolymerization; part of response to muscle stretch) PMID:30568254; IEA; IBA; 1 more
- Pik3cb (phosphatidylinositol-4,5-bisphosphate 3-kinase catalytic subunit beta): involved in, IGI with Pik3cd (part of sphingosine-1-phosphate receptor signaling pathway; part of positive regulation of endothelial cell migration; occurs in lung endothelial cell) PMID:18558630; IMP (part of intrinsic apoptotic signaling pathway in response to hypoxia; occurs in cardiac muscle cell) PMID:30496354; IEA; IBA; 1 more
- Pik3cd (phosphatidylinositol-4,5-bisphosphate 3-kinase catalytic subunit delta): involved in, IMP (occurs in retinal blood vessel endothelial cell) PMID:31915155; IEA; IBA; ISO
- Pik3cg (phosphatidylinositol-4,5-bisphosphate 3-kinase catalytic subunit gamma): acts upstream of or within, IMP PMID:32753644 | involved in, IMP (part of sphingosine-1-phosphate receptor signaling pathway; part of positive regulation of endothelial cell migration; occurs in lung endothelial cell) PMID:18558630; IBA; IEA; ISO
- Pik3r2 (phosphoinositide-3-kinase regulatory subunit 2): involved in, ISS; IEA; ISO
- Pik3r5 (phosphoinositide-3-kinase regulatory subunit 5): involved in, ISS
- Prex2 (phosphatidylinositol-3,4,5-trisphosphate-dependent Rac exchange factor 2): acts upstream of or within, IMP PMID:24367090
- Reg1 (regenerating islet-derived 1): involved in, IMP (part of positive regulation of protein phosphorylation; part of pancreas regeneration) PMID:16405968
- Rgcc (regulator of cell cycle): involved in, IBA; IEA; ISO
- Srpk2 (serine/arginine-rich protein specific kinase 2): involved in, IDA (causally upstream of positive regulation of cell cycle) PMID:19592491
- Stat3 (signal transducer and activator of transcription 3): involved in, IDA (part of negative regulation of inflammatory response to wounding) PMID:27830702; ISO
- Ulk4 (unc-51-like kinase 4): acts upstream of or within, IMP PMID:35522199
- Wdr72 (WD repeat domain 72): acts upstream of or within, IMP PMID:35181734
- Xbp1 (X-box binding protein 1): involved in, ISS; ISO
- Zfp36l1 (zinc finger protein 36, C3H type-like 1): involved in, ISS; IEA; ISO

Genes annotated directly: acts upstream of or within, ISO (15):
Ep300, Extl3, Fkbp5, Il33, Mapkap1, Mlst8, Phlpp1, Prkca, Rapgef3, Reg3a, Rictor, Rps6kb1, Sirt7, Tbk1, Usp49

Genes annotated directly: involved in, IEA; ISO (12):
Erbb3 Adam17 Atg14 Erbb2 Pik3r1 Pik3r4 Pik3r3 Egfr Plekha1 Edn1 Pdk1 Lrp2

Genes annotated directly: involved in, IBA (4):
- Irs2 (insulin receptor substrate 2)
- Irs4 (insulin receptor substrate 4)
- Pik3c2a (phosphatidylinositol-4-phosphate 3-kinase catalytic subunit type 2 alpha)
- Pik3c2g (phosphatidylinositol-4-phosphate 3-kinase catalytic subunit type 2 gamma)

GO term: phosphatidylinositol 3-kinase/protein kinase B signal transduction
An intracellular signaling cassette that starts with phosphatidylinositol 3-kinase (PI3K) activation, production of phosphatidylinositol 3-phosphate (PI3P), activation of PDK1, which recruits and ending with the activation of protein kinase B (PKB, also known as Akt). PI3K is activated by cell surface receptors. Note that PTEN is an inhibitor of the pathway.
Identifier: GO:0043491
Synonyms: phosphatidylinositol 3-kinase signaling/protein kinase B signal transduction; PI3K-PKB/Akt pathway; PI3K/Akt signal transduction; PI3K/PKB signal transduction
Parent terms: is a intracellular signaling cassette
